PD139636
Homo sapiens, Probes & Drugs

Targets (4):
- TGM2 (transglutaminase 2): covalent; biochemical pActivity 6.92
- F13A1 (coagulation factor XIII A chain): covalent; biochemical pActivity 6.38
- TGM3 (transglutaminase 3): covalent
- TGM1 (transglutaminase 1): biochemical pActivity 5.43
